# epithelial cilium movement involved in determination of left/right asymmetry

Organism: Drosophila melanogaster
Source: Gene Ontology annotations
Aspect: biological process
Evidence codes: IBA biological aspect of ancestor

The movement of cilia of epithelial cells of the Left Right Organizer (LRO), also referred to as the node in mouse or the Kupffer's vesicle in zebrafish, resulting in the leftward fluid flow across the LRO and generation or transport of a signal which determines asymmetry in an organism's body plan with respect to the left and right halves.

Genes annotated directly (1):
- Ccdc39 (Coiled-coil domain containing protein 39): involved in, IBA

Identifier: GO:0060287
Synonyms: cilium movement involved in determinationof L/R asymmetry
Parent terms: is a epithelial cilium movement involved in extracellular fluid movement; part of determination of left/right symmetry
